Organism: Mus musculus
Source: Mouse Genome Informatics, Mammalian Phenotype annotations of single-gene genotypes

Genes whose perturbation gives this phenotype (20):
- Glis3 (GLIS family zinc finger 3): Glis3<tm1Hiha>/Glis3<tm1Hiha> PMID:19481545
- Slc26a7 (solute carrier family 26, member 7): Slc26a7<tm1Sole>/Slc26a7<tm1Sole> PMID:30333321
- Duox2 (dual oxidase 2): Duox2<thyd>/Duox2<thyd> PMID:17440044
- Hpn (hepsin): Hpn<tm1Qwu>/Hpn<tm1Qwu> PMID:17620368
- Med1 (mediator complex subunit 1): Med1<tm1Rgr>/Med1<+> PMID:10882104
- Runx2 (runt related transcription factor 2): Runx2<tm1Kish>/Runx2<+> PMID:20375239
- Tshr (thyroid stimulating hormone receptor): Tshr<hyt>/Tshr<hyt> PMID:17932107; Tshr<tm1Rmar>/Tshr<tm1Rmar> PMID:12432094; Tshr<hyt-3J>/Tshr<hyt-3J>
- Abca5 (ATP-binding cassette, sub-family A member 5): Abca5<tm1Akya>/Abca5<tm1Akya> PMID:15870284
- Tpo (thyroid peroxidase): Tpo<tee>/Tpo<tee> PMID:24297261; Tpo<tee-2J>/Tpo<tee-2J> PMID:24297261
- Ncor1 (nuclear receptor co-repressor 1): Ncor1<tm1.1Anh>/Ncor1<tm1.1Anh> PMID:21239618
- Slc30a10 (solute carrier family 30, member 10): Slc30a10<tm1.1Sommu>/Slc30a10<tm1.1Sommu> PMID:28461334
- Ghr (growth hormone receptor): Ghr<tm1Jjk>/Ghr<tm1Jjk> PMID:11395925
- Thra (thyroid hormone receptor alpha): Thra<tm2Ven>/Thra<tm2Ven> PMID:11731613; Thra<tm2Jas>/Thra<tm2Jas> PMID:17327419; Thra<tm1Ven>/Thra<tm1Ven> PMID:9430637; 2 more
- Lhx3 (LIM homeobox protein 3): Lhx3<tm1.1Sjr>/Lhx3<tm1.1Sjr> PMID:21149718
- Tpst2 (protein-tyrosine sulfotransferase 2): Tpst2<grt>/Tpst2<grt> PMID:17456791
- Igsf1 (immunoglobulin superfamily, member 1): Igsf1<tm1Zuk>/Y PMID:23143598
- Cga (glycoprotein hormones, alpha subunit): Cga<tm1Sac>/Cga<tm1Sac> PMID:7544315
- Lep (leptin): Lep<ob>/Lep<ob> PMID:6393185
- 4931414P19Rik (RIKEN cDNA 4931414P19 gene): 4931414P19Rik<em1Lych>/4931414P19Rik<em1Lych> PMID:28230092
- Trhr (thyrotropin releasing hormone receptor): Trhr<tm1Bau>/Trhr<tm1Bau> PMID:25490146

Phenotype: decreased activity of thyroid gland
reduced function of this endocrine gland that normally produces hormones that regulate the metabolic rate of the body
Identifier: MP:0003503
Synonyms: decreased activity of thyroid; hypothyroidism; reduced activity of thyroid
Parent terms: is a abnormal thyroid gland physiology
